GO term: dense core granule exocytosis
Species: Xenopus laevis
Database: Gene Ontology annotations
Description: The secretion of molecules (e.g. neuropeptides, insulin-related peptides or neuromodulators such as serotonin and dopamine) contained within a membrane-bounced dense core granule by fusion of the granule with the plasma membrane of a cell in response to increased cytosolic calcium levels.
Identifier: GO:1990504
Synonyms: dense core vesicle exocytosis
Parent terms: is a calcium-ion regulated exocytosis; is a dense core granule localization; is a establishment of vesicle localization
Aspect: biological process
Evidence codes: IEA electronic annotation

Genes annotated directly: acts upstream of or within, IEA (4):
cadps2.L, cadps2.S, cadps.S, cadps.L
